Relations of Homo sapiens CLVS1 in MSigDB transcription factor motif sets, through Pathway Commons

CLVS1 has its expression controlled by ATP12A; CEBPA; EBF2; ELF2; ETS2; FOXJ1; FOXO4; GATA1; GATA3; GFI1; HAND1; HSF1; JUN; LEF1; MYOD1; NFIL3; PAX4; PDX1; POU2F1; POU3F1; PTF1A; REPIN1; SMAD4; TAL1; TCF12.
CLVS1 has its expression controlled by TCF3; TCF4; TFAP4; YY1.